Organism: Homo sapiens
Source: Harmonizome dataset HMDB Metabolites of Enzymes
Set type: metabolite
Association: protein-metabolite associations by manual literature curation
Measurement: association by literature curation

Genes (34):
- LIPE (lipase E, hormone sensitive type)
- APOA1 (apolipoprotein A1)
- LPL (lipoprotein lipase)
- LIPF (lipase F, gastric type)
- DGAT1 (diacylglycerol O-acyltransferase 1)
- CD36 (CD36 molecule (CD36 blood group))
- LIPA (lipase A, lysosomal acid type)
- LIPG (lipase G, endothelial type)
- PLB1 (phospholipase B1)
- PNPLA4 (patatin like domain 4, phospholipase and triacylglycerol lipase)
- CPT1B (carnitine palmitoyltransferase 1B)
- CETP (cholesteryl ester transfer protein)
- MTTP (microsomal triglyceride transfer protein)
- SLC27A1 (solute carrier family 27 member 1)
- PNLIPRP2 (pancreatic lipase related protein 2 (gene/pseudogene))
- PNLIPRP1 (pancreatic lipase related protein 1)
- LIPC (lipase C, hepatic type)
- MOGAT3 (monoacylglycerol O-acyltransferase 3)
- DGAT2 (diacylglycerol O-acyltransferase 2)
- CES1 (carboxylesterase 1)
- APOA4 (apolipoprotein A4)
- CPT1A (carnitine palmitoyltransferase 1A)
- APOE (apolipoprotein E)
- APOA5 (apolipoprotein A5)
- MOGAT2 (monoacylglycerol O-acyltransferase 2)
- P4HB (prolyl 4-hydroxylase subunit beta)
- MOGAT1 (monoacylglycerol O-acyltransferase 1)
- CEL (carboxyl ester lipase)
- APOB (apolipoprotein B)
- PNLIP (pancreatic lipase)
- APOC3 (apolipoprotein C3)
- MGLL (monoglyceride lipase)
- CPT2 (carnitine palmitoyltransferase 2)
- PNPLA3 (patatin like domain 3, 1-acylglycerol-3-phosphate O-acyltransferase)

Gene set: TG(20:4(5Z,8Z,11Z,14Z)/20:0/18:4(6Z,9Z,12Z,15Z))
Link: http://www.hmdb.ca/metabolites/HMDB54061
